autosomal dominant distal hereditary motor neuronopathy 10
Danio rerio, Alliance of Genome Resources disease annotations

An autosomal dominant distal hereditary motor neuronopathy that is characterized clinically by length-dependent motor neuropathy primarily affecting the lower limbs and that has material basis in heterozygous mutation in the EMILIN1 gene on chromosome 2p23.

Identifier: DOID:0081399
Synonyms: DHMN10; Distal Hereditary Motor Neuronopathy Type 10; distal hereditary motor neuronopathy type X; distal hereditary motor neuropathy 10; distal hereditary motor neuropathy type X; EMILIN-1-RELATED DISEASE
Parent terms: is a autosomal dominant distal hereditary motor neuronopathy
Evidence codes: IEA electronic annotation

Associated genes (2):
- emilin1a (elastin microfibril interfacer 1a): implicated via orthology, IEA based on EMILIN1 (Hsa)
- emilin1b (elastin microfibril interfacer 1b): implicated via orthology, IEA based on EMILIN1 (Hsa)
